Organism: Rattus norvegicus
Source: miEAA, GO Annotations indirect mature

microRNAs (6):
- rno-miR-30a-5p
- rno-miR-30c-5p
- rno-miR-29b-3p
- rno-miR-124-3p
- rno-miR-93-5p
- rno-miR-195-5p

microRNA set: neuromuscular junction (GO:0031594)
